proliferating
Homo sapiens, Harmonizome dataset GeneRIF Biological Term Annotations

Set type: biological term
Association: gene-biological term associations from literature-supported statements describing functions of genes
Measurement: association by literature curation

Genes (222):
PDPN, AKT1, MARK2, MKI67P1, CXCR1, PSMC3, POLH, NCR2, CDKN1A, FLT1, CHEK2, CAV1, DCLRE1C, CDKN1C, MUTYH, DSCC1, TOP2A, ADAMTS4, PTGS2, CDK7, MKI67, CHTF8, MT1G, BCL2L1, WDR12,
CD226, MSH3, FAS, GAGE1, USP1, CHD4, CHEK1, PTMA, COPZ2, TOPBP1, ECT2, CST1, CDC20, MAPK11, SELE, MCM2, MET, NOS2, SRSF2, CTAG1B, FOS, HIF1A, XPO1, CCNH, CDT1,
MYC, KAT2B, FEN1, HDAC1, KLF5, SLAMF1, CD320, PCNA, SYVN1, FHIT, CDH3, SOX2, BCL2, LGALS3, SORL1, MDM4, NEIL1, KCNC4, APP, PAX6, TNFRSF13B, NTHL1, CCNE1, NMB, SLC29A1,
ITGA6, PTHLH, SEMA4D, ADAMTS5, DSG3, NPY1R, CDH1, MAPK7, HLTF, LEPR, HLA-B, CHTF18, MT1F, MSH6, MT1X, MYOD1, PKM, NMBR, KIF23, WT1, HGF, CCNB1, CDK2AP1, RPA1, HNRNPK,
NR3C1, KIT, ATR, TTYH2, XRCC1, GNLY, UCHL1, VEGFA, NT5E, TP53, MAPK14, TGFB1, PROX1, EGFR, ESR1, CCND1, PRDM1, SART3, REV1, NTN1, POU5F1, PRKCD, CUX1, NOTCH1, TK2,
GREB1, MYB, CTNNB1, DTL, MAP4, CHAF1B, CUL4A, MIR122, POLI, ING2, POLB, KIF11, ANGPT2, CDC45, GTF2H2, CD4, TRPM3, POLD3, CD244, MYH10, NES, ATM, KCNJ2, CD8A, ADAMTS13,
ZAP70, CAV2, CHTOP, IVL, RACGAP1, IGF2, CRISP3, IFI16, POLK, WWOX, HLA-DQA1, IGF1R, POLE, SHC1, FASN, PRKCB, CSNK2A1, HSP90AA1, KIF3B, KCNA3, NFKB1, PRKCA, SCT, PRKCI, PLK1,
CD38, VDR, AZU1, SKIL, GMNN, PCLAF, MAGEA1, LYVE1, DYRK1B, FGFR2, TOP2B, MT2A, POLL, NEWENTRY, CDKN1B, LEP, FOXP3, ENG, ORAI1, DDB1, NUCKS1, GADD45A, TACC3, NOS3, COL17A1,
SOX9, ERBB2, PAX5, PROM1, DCBLD2, TERT, HMGCS2, OSBP2, CD248, E2F1, RUMY1, DCC, TCN2, LAMA5, PRKN, MT1A, MMP19, PAX2, COPZ1, E2F6, SART1, TEK
